Diamond-Blackfan anemia 18
Drosophila melanogaster, Alliance of Genome Resources disease annotations

A Diamond-Blackfan anemia that has material basis in heterozygous mutation in the RPL18 gene on chromosome 19q13.33.

Identifier: DOID:0111896
Synonyms: DBA18; RPL18-RELATED CONDITION; RPL18-related Diamond-Blackfan anemia
Parent terms: is a autosomal dominant disease; is a Diamond-Blackfan anemia
Evidence codes: IEA electronic annotation

Associated genes (1):
- RpL18 (Ribosomal protein L18): implicated via orthology, IEA based on RPL18 (Hsa)
